# PMC7921686 F7

Organism: Homo sapiens
Source: Enrichr library PFOCR Pathways 2023
Set type: genes read from a pathway figure of a published paper
Resource: https://pfocr.wikipathways.org/

Genes (18):
BMP2, CASP3, CDK2, ERBB4, HSP90AA1, IL2, JAK3, KDR, KIT, MAPK14, MAPK8, MDM2, MET, MMP2, MMP3, PGR, PTPN11, RARA

Study: PMC7921686
